Gene set: PMC4450512-elife07186s002.xlsx-4hrComparison-4 Hr FGF Up
Species: Homo sapiens
Database: Enrichr library Rummagene signatures
Study: PMC4450512
Set type: gene sets mined from supplementary tables of open-access papers
Resource: https://rummagene.com/

Labelled up (388):
SEMA4B, ADORA2B, RRS1, PYHIN1, RAB23, HMGA1, PTGS1, SMIM3, GREM2, FOS, BMAL1, CX3CL1, RCC1, FMN1, MOB3A, TCIM, KLHDC8A, SLC25A32, AQP5, TBC1D1, TMEM200A, TM4SF1, TOMM70, LRRN4CL, SLC20A1,
B3GNT2, MNDA, SHISA6, ELFN1, NGF, FOXS1, GCNT1, ZFP36L2, TSKU, NOP58, GLYAT, STING1, PLEC, PPARGC1B, SH2D5, MDN1, BDKRB2, NMT2, PUS7, PTGS2, MERTK, PLAT, GRAMD4, TGFA, LITAF,
EHD4, NGEF, ETV4, TUBA1C, DOCK5, PPM1J, FLRT2, PTPRE, KLF13, PWWP2B, URB1, MAST4, LRATD2, CCN1, KIF2A, IPO7, DUSP6, NREP, LARP4, BCL10, SERPINB2, LYAR, NT5DC3, CD34, KCTD11,
SLC25A30, ANKRD28, FAM110C, NMD3, ARL4C, SIPA1L2, KCNF1, ETV1, RAP1GAP2, PDK4, EMP1, FHL2, SLC2A14, RCAN1, EVA1A, TAF4B, RPF2, CCNYL1, MEGF10, SLC14A1, CLDN4, MEOX1, PRKCA, SMURF2, CRCT1,
ANGPTL4, TIAM2, CFLAR, PRKG2, UGCG, RASA3, NXPH3, FLT4, GFPT2, ATP1B1, JADE2, FHDC1, GALNT3, ESF1, ITGA3, EEA1, NPTX1, SLC29A2, URB2, PLAU, FGD6, HEATR1, NOL9, ADAM12, TRIB1,
ENPP1, CAV2, ITGA4, HTR2A, NOL10, ARC, MEDAG, IL34, MTAP, MPHOSPH10, HECTD2, TP53BP2, SEMA7A, VASN, MAP3K6, ALDH1A3, S1PR1, VGF, ATP8B1, EPS8, ADAM19, FAM167A, ADAMTS8, ARID5A, VCAM1,
ST3GAL1, TGIF1, NOP2, NAV3, F3, ERRFI1, SPHK1, OTUD7A, NAF1, NOCT, EXT1, IL1R1, TSR1, TNFSF18, BCAR3, EREG, KCNK3, ETV5, DOK1, CHCHD4, TRIM16, RNF39, LRRC32, IFRD1, EIF1AY,
POLR3G, IL33R, NAA25, TEAD4, PLK3, DIMT1, SRXN1, RASSF5, BHLHE40, PLAUR, BDP1, KCNK13, DKK2, CTDP1, STK40, EAF1, LBH, RGS17, SLCO4A1, ITGA6, HBEGF, TMEM171, AREG, LRRFIP1, TNFAIP2,
SDC4, P2RY2, WDR43, HIVEP2, ITGB3, SPRR3, SPRY1, RIOK2, IL4R, UTP4, NGFR, MAFF, LINGO2, SPRY4, SH3RF1, HOMER1, QTRT2, NFE2L2, TFPI2, MMP13, SSTR2, ZNF697, RAI14, KATNBL1, RIN1,
EPHA2, ANKRD1, SGMS2, FOSL1, SMIM15, ARSJ, TNFRSF12A, CMTR2, GJB2, TIPARP, ANKH, PIM3, CCND1, RGS16, NOL8, EIF1AX, TTC9, DDX21, NUP153, ARHGAP22, CCNYL2, CDK18, NIFK, FBXO28, CTTNBP2NL,
STC1, NOC3L, PHLDA1, FGD3, LFNG, SFN, SNX9, BRINP1, FKBP5, DUSP4, CD44, WNT7A, LRRC8D, DYRK3, NFKBIZ, POLR1F, MTCL1, NUAK2, DAPK2, ABL2, GCNT4, OSBPL3, MYLK2, KCNN4, IFFO2,
GTPBP4, NABP1, CYTH3, ANO1, CCNYL3, FOSB, RGS20, MAP2K3, GFOD1, TNFAIP3, RCL1, HIVEP3, BDNF, SIPA1L3, SLC16A1, SPP1, TUBA8, DUSP5, RND1, PLA2G4A, TEC, OAF, DOCK4, GJB3, GEMIN5,
TRMT10C, IER2, DMP1, LIF, ARF6, PTPN13, SGK1, NOPCHAP1, MAT2A, SLC2A1, FOXG1, SPRY2, MYCT1, TNFSF11, IL17RA, CH25H, HK2, EGR1, KRT18, SYNJ2, JUN, OTUD4, SERPINE1, NR4A1, MTMR10,
MAP3K20, TMCC3, SLC7A11, GRWD1, IER3, IL1RN, DHRS9, JUNB, SLC4A7, SPRR1A, SLC2A3, IL18RAP, TJP2, RRAS2, DUSP1, EGR3, LRRC8C, IL11, SOCS5, RASA1, KITLG, F2RL1, SEMA6D, RBPJ, MYCN,
SOCS6, PLPP3, SLC30A4, PKP1, PARD6B, GCNT2, CCN2, PFKFB3, CNNM4, VAV3, UPP1, CDK17, NIPAL1, POLR1B, APLN, UBASH3B, NRP1, IQGAP2, SPRED1, SOAT1, PHC2, MGP, EGR2, SYNE3, KLF10,
PTPN12, DUSP10, FOXN2, MICAL2, F2R, UGDH, SOWAHC, ROCK2, RSL1D1, TRIM16L, ELK3, CAMK1D, PLK2
